Organism: Homo sapiens
Source: miEAA, NPInter mature

microRNAs (1):
- hsa-miR-106a-3p

microRNA set: CTD-2320G14.2
